Organism: Homo sapiens
Source: Probes & Drugs

Targets (9):
- MAPT (microtubule associated protein tau): biochemical pActivity 4.45
- CYP2D6 (cytochrome P450 family 2 subfamily D member 6 (gene/pseudogene)): biochemical pActivity 4.7
- BCHE (butyrylcholinesterase): biochemical pActivity 6.72
- CYP3A4 (cytochrome P450 family 3 subfamily A member 4): biochemical pActivity 4.85
- CYP2C19 (cytochrome P450 family 2 subfamily C member 19): biochemical pActivity 5.55
- NPSR1 (neuropeptide S receptor 1): biochemical pActivity 4.9
- ALDH1A1 (aldehyde dehydrogenase 1 family member A1): biochemical pActivity 4.6
- CYP2C9 (cytochrome P450 family 2 subfamily C member 9): biochemical pActivity 4.9
- CYP1A2 (cytochrome P450 family 1 subfamily A member 2): biochemical pActivity 5.4

Compound: PD217982
